# regulation of cell cycle process

Organism: Danio rerio
Source: Gene Ontology annotations
Aspect: biological process
Evidence codes: IBA biological aspect of ancestor; IEA electronic annotation; IMP mutant phenotype

Any process that modulates a cellular process that is involved in the progression of biochemical and morphological phases and events that occur in a cell during successive cell replication or nuclear replication events.

Genes annotated directly (7):
- banp (BTG3 associated nuclear protein): acts upstream of or within, IMP (occurs in nucleus) PMID:35942692
- ddb1 (damage specific DNA binding protein 1): acts upstream of or within, IMP PMID:26225764
- insm1a (INSM transcriptional repressor 1a): acts upstream of or within, IMP PMID:23000964 | involved in, IBA
- insm1b (INSM transcriptional repressor 1b): involved in, IBA
- insm2 (INSM transcriptional repressor 2): involved in, IBA
- wapla (WAPL cohesin release factor a): involved in, IEA
- waplb (WAPL cohesin release factor b): involved in, IEA

Further genes annotated to more specific terms (168):
klhl21 gabrr1 nme6 ambra1a dync1li2 top2a chek1 senp6a cdk10 pla2g4aa wdr76 myo16 npm1a ufl1 tpx2 cdc14ab anapc2 cep76 rad9b cdkn2 cep63 gpr132a rab11fip3 kat2b e2f7
mdc1 trip13 ttk mastl klhl13 cspp1b atr ect2 gcna rab11fip4b cenpe entr1 ccnd1 atm haspin e2f8 sycp1 rock2b ndc80 waca tprb rcc2 hormad1 cdt1 spag5
ccne1 cp110 kntc1 ube2ib irag2 bub1bb eif2ak4 rad17 zwilch babam1 kank2 dlg1a rock2a topbp1 etaa1b aven bub1 babam2 wee2 nek10 cdkn1a dlg1b ikbkb spdl1 cdc14b
pagr1 nabp1a znf207b pdcd2 ankrd53 cdkn2d znf830 ccsapa tp53 swap70b rmi2 fsd1 epgn wee1 mad2l1bp anapc1 cep120 bub1ba rhno1 gnl3 tipin pdik1l znf207a ppp1r35 nabp2
birc6 tgfa cdc25d pla2g4ab ppp2r2d csnk2a2b bora axin2 fbxo43 usp28 ambra1b anapc7 cspp1a si:dkeyp-115e12.6 dync1li1 anapc4 stil tpra atrip nbn dbf4b ccnf rab11fip4a miip timeless
trpv6 chfr cenpf saxo6 mre11a fbxo5 aurkb nat9 spice1 cdc25b btc tp53bp1 rrm1 chek2 map9 abraxas1 ythdf2 dis3l2 sack1d mki67 siah2l faap100 rad9a rae1 tex14
anapc5 dtl npm1b si:rp71-68n21.9 plk4 mrnip ewsr1a ticrr ints3 chordc1b cdkn1ba gpr132b chmp4bb smc1b anapc15 rab25a mus81 sass6

Identifier: GO:0010564
Parent terms: is a regulation of cell cycle
Regulates: regulates cell cycle process
Child terms with annotated genes: regulation of sister chromatid cohesion (1); regulation of mitotic nuclear division (26); negative regulation of cell cycle process (74); regulation of cytokinesis (21); regulation of DNA endoreduplication (2); regulation of cytokinetic process (1); regulation of nuclear cell cycle DNA replication (1); regulation of meiotic nuclear division (7); regulation of centrosome cycle (15); regulation of chromosome segregation (29); regulation of attachment of spindle microtubules to kinetochore (3); regulation of G0 to G1 transition (3); positive regulation of cell cycle process (32); regulation of spindle organization (13); regulation of cell cycle phase transition (101); regulation of meiotic cell cycle process involved in oocyte maturation (1); regulation of centriole elongation (1)
